# LINC02267

Organism: Homo sapiens
Source: Enrichr library lncHUB lncRNA Co-Expression
Set type: genes whose expression correlates most with the named gene across public RNA-seq samples
Resource: https://amp.pharm.mssm.edu/lnchub/

Genes (100):
- ACOX1 (acyl-CoA oxidase 1)
- ARID3B (AT-rich interaction domain 3B)
- ASIC5 (acid sensing ion channel subunit family member 5)
- CACUL1 (CDK2 associated cullin domain 1)
- CCDC169-SOHLH2 (CCDC169-SOHLH2 readthrough)
- CCSER1 (coiled-coil serine rich protein 1)
- CD200R1L (CD200 receptor 1 like)
- CECR2 (CECR2 histone acetyl-lysine reader)
- CENPA (centromere protein A)
- CIP2A (cellular inhibitor of PP2A)
- CLEC2L (C-type lectin domain family 2 member L)
- COX7B2 (cytochrome c oxidase subunit 7B2)
- CSAG1 (chondrosarcoma associated gene 1)
- CSAG2 (CSAG family member 2)
- CSAG3 (CSAG family member 3)
- DCAF4L2 (DDB1 and CUL4 associated factor 4 like 2)
- DCAF8L2 (DDB1 and CUL4 associated factor 8 like 2)
- DDX43 (DEAD-box helicase 43)
- DDX53 (DEAD-box helicase 53)
- DNA2 (DNA replication helicase/nuclease 2)
- ERCC6L (ERCC excision repair 6 like DNA helicase)
- FAM133A (family with sequence similarity 133 member A)
- FAM47A (family with sequence similarity 47 member A)
- FRRS1 (ferric chelate reductase 1)
- FSCB (fibrous sheath CABYR binding protein)
- FZD5 (frizzled class receptor 5)
- GAGE1 (G antigen 1)
- GAGE12B (G antigen 12B)
- GAGE2A (G antigen 2A)
- GAGE2E (G antigen 2E)
- GJB7 (gap junction protein beta 7)
- GPC3 (glypican 3)
- GTSF1 (gametocyte specific factor 1)
- HDGFL1 (HDGF like 1)
- HELLS (helicase, lymphoid specific)
- HIC2 (HIC ZBTB transcriptional repressor 2)
- HYAL4 (hyaluronidase 4)
- IGF2BP1 (insulin like growth factor 2 mRNA binding protein 1)
- IGF2BP3 (insulin like growth factor 2 mRNA binding protein 3)
- IQCM (IQ motif containing M)
- LDHAL6B (lactate dehydrogenase A like 6B)
- LIMD1 (LIM domain containing 1)
- LIN28B (lin-28 RNA binding posttranscriptional regulator B)
- LRRC69 (leucine rich repeat containing 69)
- MAGEA12 (MAGE family member A12)
- MAGEA2 (MAGE family member A2)
- MAGEA2B (MAGE family member A2B)
- MAGEA3 (MAGE family member A3)
- MAGEA6 (MAGE family member A6)
- MAGEB1 (MAGE family member B1)
- MAGEB2 (MAGE family member B2)
- MBNL3 (muscleblind like splicing regulator 3)
- MEMO1 (mediator of cell motility 1)
- MYBL2 (MYB proto-oncogene like 2)
- NAA11 (N-alpha-acetyltransferase 11, NatA catalytic subunit)
- NLRP2 (NLR family pyrin domain containing 2)
- NR6A1 (nuclear receptor subfamily 6 group A member 1)
- OR13H1 (olfactory receptor family 13 subfamily H member 1)
- OR8A1 (olfactory receptor family 8 subfamily A member 1)
- OR8G5 (olfactory receptor family 8 subfamily G member 5)
- ORC6 (origin recognition complex subunit 6)
- PAGE2 (PAGE family member 2)
- PAGE2B (PAGE family member 2B)
- PAN2 (poly(A) specific ribonuclease subunit PAN2)
- PKD1L1 (polycystin 1 like 1, transient receptor potential channel interacting)
- POU6F2 (POU class 6 homeobox 2)
- PPP4R3C (protein phosphatase 4 regulatory subunit 3C)
- RNASEH1 (ribonuclease H1)
- RPL10L (ribosomal protein L10 like)
- SALL4 (spalt like transcription factor 4)
- SLC16A10 (solute carrier family 16 member 10)
- SLC60A2 (solute carrier family 60 member 2)
- SOHLH2 (spermatogenesis and oogenesis specific basic helix-loop-helix 2)
- SPAM1 (sperm adhesion molecule 1)
- TAMM41 (TAM41 mitochondrial translocator assembly and maintenance homolog)
- TET1 (tet methylcytosine dioxygenase 1)
- TEX47 (testis expressed 47)
- TGIF2LX (TGFB induced factor homeobox 2 like X-linked)
- TGIF2LY (TGFB induced factor homeobox 2 like Y-linked)
- THOC5 (THO complex subunit 5)
- TPTE (transmembrane phosphatase with tensin homology)
- TRIM71 (tripartite motif containing 71)
- TUBA3C (tubulin alpha 3c)
- VRTN (vertebrae development associated)
- WDHD1 (WD repeat and HMG-box DNA binding protein 1)
- WDR33 (WD repeat domain 33)
- XRCC2 (X-ray repair cross complementing 2)
- ZFP42 (ZFP42 zinc finger protein)
- ZNF124 (zinc finger protein 124)
- ZNF200 (zinc finger protein 200)
- ZNF257 (zinc finger protein 257)
- ZNF492 (zinc finger protein 492)
- ZNF66 (zinc finger protein 66)
- ZNF676 (zinc finger protein 676)
- ZNF716 (zinc finger protein 716)
- ZNF726 (zinc finger protein 726)
- ZNF732 (zinc finger protein 732)
- ZNF91 (zinc finger protein 91)
- ZNF98 (zinc finger protein 98)
- ZNF99 (zinc finger protein 99)
